Organism: Homo sapiens
Source: Probes & Drugs

Targets (11):
- CDK5 (cyclin dependent kinase 5): cellular pActivity 5.24
- CDK2 (cyclin dependent kinase 2): biochemical pActivity 4.88
- AURKB (aurora kinase B): cellular pActivity 4.81
- CCNB1 (cyclin B1): cellular pActivity 5.17
- CDK7 (cyclin dependent kinase 7): cellular pActivity 4.8
- CCNE1 (cyclin E1): cellular pActivity 5.03
- MNAT1 (MNAT1 component of CDK activating kinase): cellular pActivity 4.8
- CCNH (cyclin H): cellular pActivity 4.8
- CDK5R1 (cyclin dependent kinase 5 regulatory subunit 1): biochemical pActivity 4.6
- CCNA2 (cyclin A2): biochemical pActivity 4.88
- CDK1 (cyclin dependent kinase 1): inhibitor; biochemical pActivity 5.24

Compound: Cdk1 inhibitor
